InterPro Predicted Protein Domain Annotations
Organism: Homo sapiens
Source: Harmonizome
Protein domains predicted for gene products based on sequence similarity to known domain signatures

CLSPN (Claspin)
CLNS1A (ICln)
PLAA (PUL)
OCM, OCM2, PVALB (Parvalbumin)
FAM216A, FAM216B (FAM216)
NPHS2 (Podocin)
DACT3 (Dact3; dishevelled-binding antagonist of beta-catenin 3.  (NCBI Entrez Gene Database, 147906))
EEF2KMT, FAM86B1, FAM86B2, FAM86C1P (FAM86)
DERL1, DERL2, DERL3 (Derlin)
GINS2, GINS3, GINS4 (GINS complex; A heterotetrameric protein complex that associates with replication origins, where it is required for the initiation of DNA replication, and with replication forks. (Gene Ontology, GO_0000811))
FAM167A, FAM167B (FAM167)
CUBN (Cubilin)
PRPF18 (Prp18)
DPCD (Protein DPCD)
FAM76B (FAM76B; family with sequence similarity 76, member B.  (NCBI Entrez Gene Database, 143684))
PCSK1N (ProSAAS)
FAM153A (FAM153)
MLEC (Malectin)
PUM3 (CPL)
AFDN, MYO5A, MYO5B, MYO5C, RADIL, RASIP1 (Dilute)
SCGB1A1 (Uteroglobin)
NIPSNAP2, NIPSNAP1, NIPSNAP3A, NIPSNAP3B (NIPSNAP)
LIN37 (Protein LIN37)
MICAL1 (MICAL1; microtubule associated monooxygenase, calponin and LIM domain containing 1.  (NCBI Entrez Gene Database, 64780))
KPTN (Kaptin)
CPLX1, CPLX2, CPLX3, CPLX4 (Synaphin)
HYCC1, HYCC2 (Hyccin)
DDX5 (P68HR)
LRATD2 (FAM84B; family with sequence similarity 84, member B.  (NCBI Entrez Gene Database, 157638))
FKRP, FKTN (LicD)
